12086872-Table12g
Homo sapiens, Enrichr library GeneSigDB

Study: PMID:12086872
Set type: gene signatures transcribed from tables of published papers
Resource: https://pubmed.ncbi.nlm.nih.gov/22110038/

Genes (100):
WASF1, DBN1, CDK2AP2, DRAP1, FCHSD2, HLA-DPB1, PDLIM1, LAMP1, CCDC69, FSTL1, ARHGAP25, FADS3, POU2AF1, AIF1, IQSEC1, HLA-DMB, UBE2J1, IQGAP2, HLA-DMA, PSME2, GRAMD4, ITGA4, CLEC2B, EPRS1, IDI1,
ATXN2L, PIKFYVE, ATF2, S100A13, EIF2S1, PCLO, AP1B1, SDHD, CCDC28A, CALM2, SMAD1, PRKDC, SH3BP5, SERPINF1, TERF2, SPOCK2, USP9X, NUP210, TCFL5, NFE2L2, ECM1, PHIP, RUNX1, CBFA2T3, AP003115.1,
AMD1, PNRC1, ADIPOR2, GLUD2, UBL3, SMARCA2, CACNA1F, SORD, BTF3P11, KARS1, ISG20, HLA-DQB1, MDK, CHN2, SCARB1, CYTH1, DDIT4, IRF4, GPR18, ITPR1, BLCAP, PRKCB, RERE, FRMD4B, CDK9,
SPCS2, PTPN2, JARID2, PPP1CA, DARS1, SPTA1, CD164, RBBP8, CLSTN1, TMED10, KAT6A, MYC, CD27, PTP4A3, STARD7, B4GALT1, NBEAL2, RPS6KA1, LGR5, WBP1L, JAK1, ACTN1, CBX3, CASP1, VAV1
